GO term: positive phototaxis
Species: Dictyostelium discoideum
Database: Gene Ontology annotations
Description: The directed movement of a cell or organism towards a source of light.
Identifier: GO:0046956
Synonyms: positive phototactic behavior; positive phototactic behaviour; positive taxis in response to light
Parent terms: is a phototaxis; is a positive energy taxis
Aspect: biological process
Evidence codes: IDA direct assay; IMP mutant phenotype

Genes annotated directly (13):
- vilA (hypothetical protein): acts upstream of or within, IMP PMID:12857859
- napA (component of SCAR regulatory complex): acts upstream of or within, IMP PMID:16581519
- gefL (Ras guanine nucleotide exchange factor): acts upstream of or within, IMP PMID:16086850
- cpnA (copine A): acts upstream of or within, IMP PMID:21950343
- snfA (AMP-activated protein kinase alpha subunit): acts upstream of or within, IMP PMID:17332500
- abpC (actin binding protein): involved in, IDA PMID:19763959
- forF (actin binding protein): acts upstream of or within, IMP PMID:24331584
- frmA (FERM domain-containing protein): acts upstream of or within, IMP PMID:19002378
- rasD (Ras GTPase): involved in, IDA PMID:19763959
- sglA (S1P lyase): acts upstream of or within, IMP PMID:11566853
- gefE (Ras guanine nucleotide exchange factor): acts upstream of or within, IMP PMID:16086850
- hspA (chaperonin 60): acts upstream of or within, IMP PMID:17725968
- sdhA (complex II, flavoprotein subunit): acts upstream of or within, IMP PMID:17725968
